Organism: Mus musculus
Source: miEAA, miRTarBase mature

microRNAs (3):
- mmu-miR-340-5p
- mmu-miR-369-3p
- mmu-miR-374b-5p

microRNA set: Ap3m1
